Compound: GNF-PF-78
Species: Homo sapiens
Database: Probes & Drugs

Targets (12):
- DNAB: biochemical pActivity 5.94
- FBXO3 (F-box protein 3): biochemical pActivity 6.9
- HSF1 (heat shock transcription factor 1): cellular pActivity 6.28
- HTT (huntingtin): biochemical pActivity 5.45
- KDM4E (lysine demethylase 4E): biochemical pActivity 5.25
- NCOA3 (nuclear receptor coactivator 3): biochemical pActivity 5.37
- NPSR1 (neuropeptide S receptor 1): biochemical pActivity 5.7
- RAD51 (RAD51 recombinase): biochemical pActivity 6.08
- RORC (RAR related orphan receptor C): biochemical pActivity 5.65
- S1PR1 (sphingosine-1-phosphate receptor 1): biochemical pActivity 5.44
- S1PR4 (sphingosine-1-phosphate receptor 4): cellular pActivity 6.24
- SKA: biochemical pActivity 6.05
